MtlR / AnsR – Mannitol, Asparagine, and Aspartate iModulon
Bacillus subtilis 168, iModulonDB, dataset nicolas

Regulator: [MtlR]  or  [AnsR  and  SigA]
Function: Uptake and utilization of mannitol, degradation of asparagine and aspartate
Category: Multi-Purpose
Overlap with the known regulon: precision 73%, recall 80%
Method: independent component analysis of an RNA expression compendium
Expression variance explained: 0.21%

Member genes:
- S132 (new_449651_449723): 5'UTR of mtlA
- mtlA (BSU_03981): mannitol-specific [[category|SW 1.2.2|PTS]], EIICB [Carbohydrate transport and metabolism]
- mtlF (BSU_03982): mannitol-specific [[category|SW 1.2.2|PTS]], EIIA [Carbohydrate transport and metabolism]
- mtlD (BSU_03990): mannitol-1-phosphate 5-dehydrogenase [Carbohydrate transport and metabolism]
- S505 (new_1457005_1457156): intergenic region
- ptsG (BSU_13890): glucose permease, trigger enzyme
- S892 (new_2454265_2454346_c): intergenic region
- ansB (BSU_23570): L-aspartase [Amino acid transport and metabolism]
- ansA (BSU_23580): L-asparaginase [Amino acid transport and metabolism]
- S893 (new_2456809_2456888_c): 5'UTR of ansA
- S1118 (new_3014345_3014422_c): 5'UTR of argG
